PPARGC1A
Homo sapiens, Enrichr library Transcription Factor PPIs

Set type: proteins that physically interact with the named protein or belong to its complex

Genes (64):
- AKT1 (AKT serine/threonine kinase 1)
- AKT2 (AKT serine/threonine kinase 2)
- BCL6 (BCL6 transcription repressor)
- CAPNS1 (calpain small subunit 1)
- CDK1 (cyclin dependent kinase 1)
- CDK2 (cyclin dependent kinase 2)
- CDK6 (cyclin dependent kinase 6)
- CDK7 (cyclin dependent kinase 7)
- CREBBP (CREB binding lysine acetyltransferase)
- EP300 (EP300 lysine acetyltransferase)
- ESR1 (estrogen receptor 1)
- ESR2 (estrogen receptor 2)
- ESRRA (estrogen related receptor alpha)
- ESRRG (estrogen related receptor gamma)
- FBXW7 (F-box and WD repeat domain containing 7)
- FOXO1 (forkhead box O1)
- GSK3B (glycogen synthase kinase 3 beta)
- HCFC1 (host cell factor C1)
- HNF4A (hepatocyte nuclear factor 4 alpha)
- IQGAP1 (IQ motif containing GTPase activating protein 1)
- LHB (luteinizing hormone subunit beta)
- LRPPRC (leucine rich pentatricopeptide repeat containing)
- MAPK14 (mitogen-activated protein kinase 14)
- MAPK3 (mitogen-activated protein kinase 3)
- MED1 (mediator complex subunit 1)
- MED12 (mediator complex subunit 12)
- MED14 (mediator complex subunit 14)
- MED16 (mediator complex subunit 16)
- MED17 (mediator complex subunit 17)
- MED20 (mediator complex subunit 20)
- MED21 (mediator complex subunit 21)
- MYBBP1A (MYB binding protein 1a)
- MYEF2 (myelin expression factor 2)
- MYOD1 (myogenic differentiation 1)
- NCOA1 (nuclear receptor coactivator 1)
- NCOA6 (nuclear receptor coactivator 6)
- NR1H4 (nuclear receptor subfamily 1 group H member 4)
- NR1I2 (nuclear receptor subfamily 1 group I member 2)
- NR1I3 (nuclear receptor subfamily 1 group I member 3)
- NR3C1 (nuclear receptor subfamily 3 group C member 1)
- NR5A2 (nuclear receptor subfamily 5 group A member 2)
- NRF1 (nuclear respiratory factor 1)
- NUCLEOLIN (nucleolin multifunctional protein)
- PARK7 (Parkinsonism associated deglycase)
- PIAS1 (protein inhibitor of activated STAT 1)
- PPARA (peroxisome proliferator activated receptor alpha)
- PPARG (peroxisome proliferator activated receptor gamma)
- PRKAA2 (protein kinase AMP-activated catalytic subunit alpha 2)
- PRKACA (protein kinase cAMP-activated catalytic subunit alpha)
- RNF2 (ring finger protein 2)
- RNF34 (ring finger protein 34)
- RXRA (retinoid X receptor alpha)
- SF1 (splicing factor 1)
- SFPQ (splicing factor proline and glutamine rich)
- SIRT1 (sirtuin 1)
- SRSF2 (serine and arginine rich splicing factor 2)
- SRSF4 (serine and arginine rich splicing factor 4)
- SRSF5 (serine and arginine rich splicing factor 5)
- SRSF6 (serine and arginine rich splicing factor 6)
- STAT3 (signal transducer and activator of transcription 3)
- THRB (thyroid hormone receptor beta)
- TP53 (tumor protein p53)
- UBC (ubiquitin C)
- USF2 (upstream transcription factor 2, c-fos interacting)
